GO term: sequence-specific DNA binding
Species: Aspergillus nidulans FGSC A4
Database: Gene Ontology annotations
Description: Binding to DNA of a specific nucleotide composition, e.g. GC-rich DNA binding, or with a specific sequence motif or type of DNA e.g. promotor binding or rDNA binding.
Identifier: GO:0043565
Synonyms: sequence specific DNA binding
Parent terms: is a DNA binding
Child terms with annotated genes: telomeric repeat DNA binding (15); sequence-specific single stranded DNA binding (7); sequence-specific double-stranded DNA binding (218)
Aspect: molecular function
Evidence codes: IBA biological aspect of ancestor; IDA direct assay; IEA electronic annotation; IMP mutant phenotype; ISA sequence alignment

Genes annotated directly (12):
- ace1 (protein sltA): enables, IDA PMID:18471095
- aflR: enables, IDA PMID:9680223; IMP PMID:9680223
- ANIA_02016 (protein amyR): enables, IDA PMID:22790934
- ANIA_04900 (protein meaB): enables, IMP PMID:17854403
- ANIA_04985 (forkhead domain protein): enables, IBA; IEA
- areA (nitrogen-responsive transcriptional regulator areA): enables, IDA PMID:12758150; IDA PMID:15537757; IDA PMID:7816601; IEA
- crzA (protein crzA): enables, IDA PMID:18471095
- hapE (CCAAT-binding factor complex subunit HapE): enables, IDA PMID:17568774
- rsmA (protein rsmA): enables, IMP PMID:22283524; IEA
- sreA (siderophore transcription factor SreA): enables, IDA PMID:9988696; IEA
- steA (sexual development transcription factor SteA): enables, ISA PMID:10792717
- uaY: enables, IDA PMID:10096075; IDA PMID:7729421; IDA PMID:9218768; IMP PMID:7729421; 2 more

Genes annotated directly: enables, IBA (49):
- ANIA_04821 (CeGAL family transcription factor)
- ANIA_10541 (transcription factor domain-containing protein)
- ANIA_06173 (putative C6 transcription factor)
- ANIA_01303 (protein scfA)
- ANIA_02748 (C2H2-type zinc finger protein)
- ANIA_08441 (Zn(II)2Cys6 transcription factor)
- ANIA_04247 (uncharacterized protein)
- ANIA_09516 (uncharacterized protein)
- ANIA_07788 (uncharacterized protein)
- ANIA_08345 (uncharacterized protein)
- facB (C6 transcription factor FacB/Cat8)
- ANIA_07061 (Zn(II)2Cys6 transcription factor)
- ANIA_08473 (uncharacterized protein)
- ANIA_10517 (fungal specific transcription factor domain-containing protein)
- ANIA_03683 (putative C6 transcription factor)
- ANIA_10432 (transcription factor domain-containing protein)
- ANIA_08447 (Zn(II)2Cys6 transcription factor)
- stuA (regulator stuA)
- ANIA_10463 (uncharacterized protein)
- ANIA_06578 (protein osaA)
- ANIA_03684 (uncharacterized protein)
- ANIA_00863 (transcription factor domain-containing protein)
- ANIA_03501 (putative C6 transcription factor)
- ANIA_01729 (protein prnA)
- ANIA_10976 (uncharacterized protein)
- ANIA_07919 (transcription factor domain-containing protein)
- ANIA_05651 (Zn(II)2Cys6 transcription factor)
- ANIA_06030 (uncharacterized protein)
- ANIA_08164 (putative C6 transcription factor)
- ANIA_05294 (Zn(II)2Cys6 transcription factor)
- ANIA_00533 (uncharacterized protein)
- ANIA_02667 (Zn(II)2Cys6 transcription factor)
- ANIA_08079 (putative C6 transcription factor)
- ANIA_10192 (putative C6 transcription factor)
- ANIA_05299 (uncharacterized protein)
- ANIA_00507 (Zn(II)2Cys6 transcription factor)
- afoA
- ANIA_11818 (uncharacterized protein)
- ANIA_01927 (putative C6 finger domain protein)
- ANIA_02122 (putative C6 transcription factor)
- ANIA_07584 (fungal specific transcription factor domain-containing protein)
- ANIA_02852 (putative C6 transcription factor (Mut3))
- ANIA_05220 (transcription factor domain-containing protein)
- ANIA_03074 (camp independent regulatory protein)
- atrR (transcription factor atrR)
- ANIA_00197 (Zn(II)2Cys6 transcription factor)
- ANIA_11228 (uncharacterized protein)
- ANIA_10961 (uncharacterized protein)
- ANIA_07189 (putative C6 transcription factor)

Genes annotated directly: enables, IEA (28):
ANIA_00153, ANIA_00951, ANIA_01536, ANIA_01812, ANIA_02025, ANIA_02847, ANIA_02854, ANIA_03367, ANIA_04361, ANIA_04521, ANIA_05218, ANIA_06221, ANIA_06998, ANIA_07423, ANIA_08035, ANIA_08643, ANIA_08858, ANIA_08949, atfA, atfB, cpcA, flbD, lreA, lreB, mpt,
nsdD, pim1, srrA

Further genes annotated to more specific terms (205):
abaA, abp2, ace2, acuK, acuM, amdX, ANIA_00202, ANIA_00228, ANIA_00333, ANIA_00360, ANIA_00486, ANIA_00556, ANIA_00582, ANIA_00647, ANIA_00680, ANIA_00802, ANIA_00816, ANIA_00825, ANIA_00872, ANIA_00885, ANIA_01028, ANIA_01114, ANIA_01207, ANIA_01254, ANIA_01265,
ANIA_01298, ANIA_01494, ANIA_01518, ANIA_01599, ANIA_01641, ANIA_01649, ANIA_01820, ANIA_01829, ANIA_01842, ANIA_01924, ANIA_01962, ANIA_01997, ANIA_02009, ANIA_02020, ANIA_02141, ANIA_02270, ANIA_02278, ANIA_02296, ANIA_02417, ANIA_02491, ANIA_02553, ANIA_02652, ANIA_02718, ANIA_02811, ANIA_02905,
ANIA_02933, ANIA_02956, ANIA_02957, ANIA_03050, ANIA_03075, ANIA_03116, ANIA_03154, ANIA_03217, ANIA_03269, ANIA_03300, ANIA_03369, ANIA_03502, ANIA_03533, ANIA_03549, ANIA_03619, ANIA_03637, ANIA_03667, ANIA_03693, ANIA_03761, ANIA_03868, ANIA_03944, ANIA_04013, ANIA_04263, ANIA_04343, ANIA_04365,
ANIA_04486, ANIA_04527, ANIA_04618, ANIA_04720, ANIA_04744, ANIA_04785, ANIA_04797, ANIA_04861, ANIA_04878, ANIA_04949, ANIA_04959, ANIA_05003, ANIA_05070, ANIA_05115, ANIA_05118, ANIA_05259, ANIA_05279, ANIA_05390, ANIA_05405, ANIA_05412, ANIA_05420, ANIA_05431, ANIA_05476, ANIA_05583, ANIA_05659,
ANIA_05676, ANIA_05691, ANIA_05775, ANIA_05870, ANIA_05892, ANIA_05921, ANIA_05924, ANIA_05966, ANIA_05992, ANIA_06070, ANIA_06240, ANIA_06295, ANIA_06392, ANIA_06396, ANIA_06430, ANIA_06446, ANIA_06503, ANIA_06575, ANIA_06684, ANIA_06706, ANIA_06715, ANIA_06733, ANIA_06759, ANIA_06790, ANIA_06832,
ANIA_06837, ANIA_07118, ANIA_07170, ANIA_07190, ANIA_07332, ANIA_07580, ANIA_07596, ANIA_07609, ANIA_07661, ANIA_07714, ANIA_07723, ANIA_07994, ANIA_08088, ANIA_08092, ANIA_08111, ANIA_08129, ANIA_08271, ANIA_08357, ANIA_08377, ANIA_08391, ANIA_08431, ANIA_08469, ANIA_08663, ANIA_08735, ANIA_08753,
ANIA_08772, ANIA_08778, ANIA_08916, ANIA_08938, ANIA_09047, ANIA_09141, ANIA_09147, ANIA_09293, ANIA_09328, ANIA_09395, ANIA_09399, ANIA_09538, ANIA_10059, ANIA_10072, ANIA_10132, ANIA_10262, ANIA_10300, ANIA_10334, ANIA_10497, ANIA_10501, ANIA_10543, ANIA_10679, ANIA_10755, ANIA_10771, ANIA_11003,
ANIA_11112, ANIA_11118, ANIA_11212, ANIA_11793, apdR, asqA, basR, brlA, clf1, creA, flbB, hapX, hsp60, htz1, hxnR, kapC, ku70, ku80, mac1, MAT2, napA, nctA, nctB, rlmA, sebA,
skpA, sld2, spt4, toa2, znfA
